Transcription factor: FIZ1 (FLT3 interacting zinc finger 1)
Species: Homo sapiens
Database: ChEA3 tissue library, fibroblast
Content: genes co-expressed with the factor in samples of this tissue

Co-expressed genes (300):
SEPTIN2P1, RP11-666A8.11, HIPK4, RP11-715F3.1, RP11-702C7.2, RPL37P4, ZNF337, RP11-263C16.2, CDK8, RHOQP3, MTND2P8, RPL35AP35, MTCO1P3, BYSL, RPS26P43, CTC-498M16.3, RP13-279N23.2, NUB1, H3P36, RP11-4M23.4, PTMAP1, RP11-497K15.1, HMGB1P41, RP11-490D19.8, AC005336.5,
PSMC1P5, OSER1, MTCYBP16, CDKN2D, RHOQP2, MTCYBP7, POLRMTP1, RP5-1099C19.2, SNRNP48, DTD2, TATDN1, LSM6P2, ZZZ3, EEF1A1P20, RP11-410L14.1, MTCO2P2, MTCO1P18, MTCO1P14, GOLGA6L1, OTUD4P1, MTCO3P27, CTD-3066C23.1, RP1-206D15.5, RP5-1189B24.1, PCDH8P1,
RP11-563H6.1, RP11-255B23.1, ITGAE, MINDY2, SLFN12, MPRIPP1, ZCCHC3, RPL5P32, HMGB1P27, RPL23P11, RPL29P7, PLA2G15, ID4, MT1B, EPOR, ASIC1, PTMAP2, RPL5P11, RP11-420A21.1, MOB2, MAPK12, MYBBP1A, RP3-403A15.1, UNC93B1, RP11-267J23.4,
RGL2, GADD45A, ATP11C, RP11-809N8.5, VDAC3P1, RP11-200A13.2, RP11-81B10.2, RP11-218F4.2, ELF5, POLRMT, DLK2, AC016142.1, AC104981.1, AL133335.1, RP11-352E6.2, NAPG, PMM2, AC079776.4, ZXDB, RP11-718B12.5, RPL12P17, PDCD6, HDAC11, COG2, GDPD4,
MCM3AP, C12orf71, RP9, RP11-359M6.2, ARL8B, RP11-459A10.1, AC006335.11, RPL7AP8, MTND5P12, SUPT5H, SRBD1, RANBP9, MNT, CPTP, CNOT2, RP11-83J16.3, TMEM201, AC013262.1, KDM8, RP11-829H16.2, AC087650.1, TUT1, CH507-9B2.5, RPS20P14, DKC1,
TRIP6, ZNF598, MICB, SIRT6, MT1P3, RP11-444J21.2, RP11-334A14.2, PRKD1, MTND5P14, STX1A, ZNF827, MT1L, ZWINT, RPL18AP15, RNASEH2A, ATRIP, EFCAB13, BEX1, PIN4P1, ODAD3, RP11-181C21.4, TPRA1, OCIAD1, LETM2, C3orf49,
NPM1P13, RPL32P31, FIP1L1, NPM1P35, ALDOAP2, FPR2, MTND2P24, AC055733.1, DCD, RP11-846F4.6, CCDC13, RP11-7F17.1, HMGB1P31, AC109829.2, ERH, GOLGA2P10, GLYR1, URB2, PEX11G, ENDOV, TTF2, NDN, NLGN2, RP11-193E15.4, RPL12P21,
ITPKB, SHCBP1L, PLCB3, SCOCP1, MTATP8P2, DNAH14, RP11-1113L8.6, RP4-796I17.5, ANKRD40, ZNF593, RP11-497H16.7, ROM1, PRDM9, EIF4EBP2, RPL12P44, FMC1, AC012493.1, AC007163.1, BTG3, CTD-2501B8.1, TMEM250, MCM2, RPS19BP1, USP9YP4, C3AR1,
TTC5, CTC-287O8.1, ZNF384, ANKS1B, MTCO1P24, NDST2, RP11-941H19.1, DNAJB2, TRIM23, EIF2A, RP11-534L20.4, CTBP1, CYSRT1, MTRNR2L5, ZNF512B, AL137860.1, RP5-1174J21.1, C2orf42, MT1A, ANKRD65, RP11-120J4.1, VSX1, KHDC1L, EEFSEC, RP11-190C22.1,
IGHVII-23-1, RP11-834C11.7, RNF41, SLC44A4, IRX1, RIN1, BIN2, ATP1B1P1, ATP5MGL, HECTD3, RPL21P111, NEUROD2, ABCC10, RP11-65E22.2, PCBP2, TSPAN19, CTXN1, AC066615.1, MYL12AP1, RPL7P48, RP11-452G18.2, IARS2, AOC1, ZFY, PATL1,
POM121L7P, MTATP6P2, BCKDHA, RP11-157G21.2, EFEMP2, KLHDC2, NDUFB4P11, AC069542.1, MRPL28, SCARB2, NUBP2, TMF1, SIN3B, GTF2F1, DYNLT2B, CUTA, RP11-57C19.2, FCHO1, CDA, GARIN2, CTD-2666L21.3, AC008759.1, BRIX1, TSR3, WAC,
BBC3, COA8, CTDNEP1, RERE, PLEKHN1, WHAMM, RPL10AP1, APOBEC3D, MPHOSPH8, RPL5P3, NPM1P40, ZDHHC23, DOCK10, RPL35AP32, CTDSP1, JAGN1, RP11-212F11.1, BRI3BPP1, TRIM11, ELFN2, BRD4, RP11-578F21.1, FHIP2B, NECAB3, RPL12P13
